# positive regulation of glycine import across plasma membrane

Organism: Mus musculus
Source: Gene Ontology annotations
Aspect: biological process
Evidence codes: ISO sequence orthology

Any process that activates or increases the frequency, rate or extent of glycine import.

Genes annotated directly (1):
- Slc36a2 (solute carrier family 36 (proton/amino acid symporter), member 2): involved in, ISO

Identifier: GO:1900925
Synonyms: up regulation of glycine import; up-regulation of glycine import; upregulation of glycine import
Parent terms: is a positive regulation of organic acid transport; is a positive regulation of transmembrane transport; is a positive regulation of amino acid transport; is a regulation of glycine import across plasma membrane
Regulates: positively regulates glycine import across plasma membrane
